SERKAL syndrome
Homo sapiens, Orphanet rare diseases and associated genes

SERKAL (SEx Reversion, Kidneys, Adrenal and Lung dysgenesis) syndrome is characterised by female to male sex reversal and developmental anomalies of the kidneys, adrenal glands and lungs.

Identifier: ORPHA:139466
Parent terms: is a Syndrome with 46,XX difference of sex development

Associated genes (1):
- WNT4 (Wnt family member 4): disease-causing germline mutation(s) (loss of function), PMID:18179883
